microRNA set: KIAA1704
Species: Homo sapiens
Database: miEAA, NPInter mature

microRNAs (6):
- hsa-miR-130b-3p
- hsa-miR-155-3p
- hsa-miR-301b-3p
- hsa-miR-3666
- hsa-miR-495-3p
- hsa-miR-5688
